Gene list: c-src
Species: Homo sapiens
Database: Harmonizome dataset Phosphosite Textmining Biological Term Annotations
Set type: biological term
Association: protein-biological term associations by occurrence of biological term in abstracts of publications describing phosphosite on protein
Measurement: association by text-mining

Genes (180):
NDUFV2, SIRPA, BAD, ABL1, CREB1, SDHA, KIT, PRKCA, TRIP6, LEPR, MET, PDPK1, PRKD1, EZR, CLTC, GAB1, MYLK, SMAD1, ITGB7, CTNND1, NFKBIA, MUC1, IKBKB, CAV1, PGR,
EGFR, CACNA1C, ALK, GTF2I, CELF2, PTK2, PIK3R3, ESR1, MSN, DNM1, BRAF, JAK2, MAPK3, RET, PAK4, AFAP1, PAG1, AQP5, DAG1, SYN1, PTPRA, CTTN, STAT3, CORO7, VIM,
CTNNB1, DOK1, MST1R, YES1, DOK2, MAPK14, MAP2K4, CHKA, RPS6KA1, AXL, PLSCR1, RAPGEF1, GRB2, SH3PXD2B, PRKCZ, TIAM1, PRKCD, STAT1, SPTAN1, SNCA, MARCKS, HNRNPK, DAPK1, ANXA1, IGF1R,
MAPK8, SHC1, RAC1, BTK, RPS6KB1, GSN, OPRM1, ARRB1, PDGFRB, OCLN, SGK1, PRKCI, PXN, PLCG1, LRP1, BMX, NOS1, PRKCE, AMOTL2, CAV2, MAP2K1, EPHB1, GRK2, VIL1, CDKN1B,
CALM1, NOS3, DGKA, CFL1, RPS6KB2, CRK, FGR, ERBB2, ROR2, NOS2, MAPK15, JAK1, KDR, MMP14, BCAR1, CDC25C, RELA, GJA1, HNF4A, KCNJ1, FLT4, MPZL1, VASP, RACK1, FHIT,
PECAM1, ARHGAP35, NOXA1, LYN, VCL, AKT1, SH3GLB1, FOXO1, OPRD1, ATF2, INSR, CBL, PTTG1IP, ERBB3, IRS1, WASF1, IGF2BP1, FYN, STAT5B, PTK2B, MEGF10, PKD1, ITGB3, WNK4, SYP,
LIMK1, MAPK1, SRC, HSP90AB1, PDE6G, AHR, IRF4, ARHGAP5, FOS, KHDRBS3, CYP19A1, FYB1, BCR, TP73, CHUK, VAMP7, SORBS1, KCNMA1, RMDN3, LCK, PTPN11, PTPRE, ACP1, MAPK9, MAPK8IP3,
PTPN6, JUN, CSF1R, MAP3K11, WBP2
